Organism: Mus musculus
Source: Alliance of Genome Resources disease annotations
Evidence codes: IEA electronic annotation

Associated genes (1):
- Rps19 (ribosomal protein S19): implicated via orthology, IEA based on RPS19 (Hsa)

Disease: Diamond-Blackfan anemia 1
A Diamond-Blackfan anemia that has material basis in heterozygous mutation in the RPS19 gene on chromosome 19q13.2.
Identifier: DOID:0111895
Synonyms: DBA1; RPS19-related Diamond-Blackfan anemia
Parent terms: is a autosomal dominant disease; is a Diamond-Blackfan anemia
